# ceh-79 (Homeobox domain-containing protein)

Organism: Caenorhabditis elegans
Source: TFLink, small- and large-scale evidence

Targets (2):
- pck-2 (Phosphoenolpyruvate carboxykinase)
- tasp-1 (TASPase homolog)
